Compound: PD236495
Species: Homo sapiens
Database: Probes & Drugs

Targets (6):
- AEBP2 (AE binding protein 2): cellular pActivity 7.7
- EED (embryonic ectoderm development): cellular pActivity 7.7
- EZH1 (enhancer of zeste 1 polycomb repressive complex 2 subunit): cellular pActivity 7.7
- EZH2 (enhancer of zeste 2 polycomb repressive complex 2 subunit): biochemical pActivity 7.98
- RBBP4 (RB binding protein 4, chromatin remodeling factor): cellular pActivity 7.7
- SUZ12 (SUZ12 polycomb repressive complex 2 subunit): cellular pActivity 7.7
